Gene set: LINC01013
Species: Homo sapiens
Database: Enrichr library lncHUB lncRNA Co-Expression
Set type: genes whose expression correlates most with the named gene across public RNA-seq samples
Resource: https://amp.pharm.mssm.edu/lnchub/

Genes (100):
PIK3CD, ENTHD1, EMP3, TRPV2, RGS20, C8orf48, ZC3H13, CYSTM1, WIPF1, LRRN4CL, STK10, RHOJ, CD83, TYR, FSCN3, MCAM, FCER2, FARP2, CHCHD6, ST3GAL6, LZTS1, EDNRB, RHOQ, PRKG2, C10orf90,
RGR, SCML4, NSG1, CD22, GYPC, BACH2, SLC45A2, MOK, CEP295NL, FCMR, RUNX3, MLANA, PAX5, IRF4, ANXA5, FCER1G, ACTBL2, CCDC192, GPSM3, FAM167B, STIM2, PLEKHO2, PARVB, CCDC73, BTN2A2,
TIMP2, CYTH3, GEMIN6, SYDE1, IL16, KRTAP4-16, MITF, ANKS1A, IL1RAPL1, HPS4, SH3KBP1, PINX1, SNCA, AP1S2, PRAME, STX7, RHOG, CDK2, FMN1, DPP10, MS4A1, SLC24A5, C11orf24, TDRD3, NFATC2,
OR2F1, STRIP1, TEKT5, LDHAL6A, BCL2A1, RGS1, TBC1D7, ANKRD34A, TBXA2R, OR5L2, KLHL6, SOX10, TRIM51, NCK2, OR4K5, TNFRSF13C, SDCBP, SPMIP11, FASTK, LIMD2, POLR3G, ASB9, TLNRD1, GPR143, SRM
